# MEFENAMIC ACID

Organism: Homo sapiens
Source: Enrichr library DGIdb Drug Targets 2024
Set type: protein targets of a drug or compound
Resource: https://dgidb.org/

Genes (10):
CYP1A2, CYP2C19, CYP2C9, CYP2D6, CYP3A4, HIF1A, NFE2L2, PTGS1, PTGS2, TDP1
